# LINC02002

Organism: Homo sapiens
Source: Enrichr library lncHUB lncRNA Co-Expression
Set type: genes whose expression correlates most with the named gene across public RNA-seq samples
Resource: https://amp.pharm.mssm.edu/lnchub/

Genes (100):
ACTL6A ADRA2B ALDH8A1 ANKRD34B ARTN ATP2B1 BCAS3 BLMH C16orf95 C2orf68 C3orf38 CBX2 CDKAL1 CEP85 CFAP92 CGGBP1 CHAC2 CHAF1B CHML CHST7 COCH CTAG1A CTAG1B CTCFL CTPS1
CXorf49 CXorf49B CYP26B1 DCUN1D1 DEK DHX35 DNAJB11 DNAJC5G DVL2 DVL3 EFTUD2 EIF4A2 FBN2 FEZF1 FXR1 FZD7 GSTA4 HBS1L HELT HEY1 KCNG1 KDM3A KDM4A KIF18B LSG1
MAGEA8 MCM8 MED12 MTMR4 NCAPH NEMP1 NEUROG1 NHLRC1 NONO NOP56 OR10S1 OR7A5 PAICS PELI1 PGBD1 PHF24 PNMA6E PPAT PPT1 PRAME PSMD11 PSMD2 RFC1 RFC4 RLF
RMND5A RPL39L RRM1 SACK1D SCML2 SENP2 SENP3 SOX2 SOX21 SOX4 SPAST TAF1 TBCCD1 TIMELESS TMEM14A TRAPPC3L TRMT6 TSEN15 TTC31 ULBP1 USP39 VRK1 WDCP XRCC3 ZMYM3
